BEAN1 (Homo sapiens): relations recorded in curated interaction databases

BEAN1 interacts with BAG3 (BioGRID) [PMID 23824909]; HMGCS1 (BioGRID) [PMID 19953087]; PKM (IntAct) [PMID 24606918]; RIGI (BioGRID) [PMID 32513696]; YAP1 (IntAct/BioGRID) [PMID 35044719].